Gene list: 16717027-Table2
Species: Homo sapiens
Database: Harmonizome dataset GeneSigDB Published Gene Signatures
Study: PMID:16717027
Link: http://genesigdb.org/genesigdb/signaturedetail.jsp?signatureId=16717027-Table2
Set type: PubMedID
Association: gene-PubMedID associations by PubMedID of publication reporting gene signature
Measurement: association by data aggregation

Genes (12):
NOXO1 HSPA1B ACOD1 SAA1 SAA2 CXCL9 ORM2 CXCL2 SAA3P FABP1 CBLN1 MARCO
